# Erythrocytosis due to low atmospheric pressure

Organism: Homo sapiens
Source: DisGeNET, all sources
Class: Disease or Syndrome

Score below 0.1, mostly text-mined (25):
- EPAS1 (endothelial PAS domain protein 1)
- PIK3CD (phosphatidylinositol-4,5-bisphosphate 3-kinase catalytic subunit delta)
- CDC42 (cell division cycle 42)
- COL4A3 (collagen type IV alpha 3 chain)
- CYP2E1 (cytochrome P450 family 2 subfamily E member 1)
- CYP17A1 (cytochrome P450 family 17 subfamily A member 1)
- EPO (erythropoietin)
- HIF1A (hypoxia inducible factor 1 subunit alpha)
- IL10 (interleukin 10)
- ITGA6 (integrin subunit alpha 6)
- PIK3CA (phosphatidylinositol-4,5-bisphosphate 3-kinase catalytic subunit alpha)
- PIK3CB (phosphatidylinositol-4,5-bisphosphate 3-kinase catalytic subunit beta)
- PIK3CG (phosphatidylinositol-4,5-bisphosphate 3-kinase catalytic subunit gamma)
- PSMB6 (proteasome 20S subunit beta 6)
- PTEN (phosphatase and tensin homolog)
- VEGFA (vascular endothelial growth factor A)
- YY1 (YY1 transcription factor)
- DLL1 (delta like canonical Notch ligand 1)
- SENP1 (SUMO specific peptidase 1)
- IL22 (interleukin 22)
- HAMP (hepcidin antimicrobial peptide)
- CARD14 (caspase recruitment domain family member 14)
- CNDP1 (carnosine dipeptidase 1)
- EGLN3 (egl-9 family hypoxia inducible factor 3)
- PPP1R2P1 (protein phosphatase 1 regulatory inhibitor subunit 2 pseudogene 1)

UMLS: C0272139
